# Bone Marrow Neoplasms

Organism: Homo sapiens
Source: Rat Genome Database disease ontology annotations
Further genes annotated only to more specific terms: 360
Evidence codes: EXP inferred from experiment; IEP expression pattern

Neoplasms located in the bone marrow. They are differentiated from neoplasms composed of bone marrow cells, such as MULTIPLE MYELOMA. Most bone marrow neoplasms are metastatic.

Genes annotated directly (2):
- TP53 (tumor protein p53): disease progression, IEP PMID:24761810
- CSF3 (colony stimulating factor 3): EXP from CTD PMID:20026017

Identifier: DOID:9002641
Synonyms: bone marrow neoplasm; bone marrow tumor
Parent terms: is a bone marrow disease; is a Hematologic Neoplasms
Child terms with annotated genes: bone marrow cancer (362)
